GO term: rRNA (adenine) methyltransferase activity
Species: Candida albicans SC5314
Database: Gene Ontology annotations
Description: Catalysis of the reaction: S-adenosyl-L-methionine + rRNA = S-adenosyl-L-homocysteine + rRNA containing methyladenine.
Identifier: GO:0016433
Parent terms: is a rRNA methyltransferase activity
Child terms with annotated genes: rRNA (adenine-N6,N6-)-dimethyltransferase activity (1); rRNA (adenine-N1-)-methyltransferase activity (1)
Aspect: molecular function
Evidence codes: IBA biological aspect of ancestor

Genes annotated directly (1):
- CAALFM_C205080CA (25S rRNA (adenine2142-N1)-methyltransferase): enables, IBA

Further genes annotated to more specific terms (2):
DIM1 RRP8
